# Protein Localization to Vacuole (GO:0072665)

Organism: Homo sapiens
Source: Enrichr library GO Biological Process 2026
Set type: genes annotated to a Gene Ontology biological process
Resource: http://www.geneontology.org/

Genes (37):
- PTPN23 (protein tyrosine phosphatase non-receptor type 23)
- RRAGC (Ras related GTP binding C)
- ATP13A2 (ATPase cation transporting 13A2)
- AP3D1 (adaptor related protein complex 3 subunit delta 1)
- SH3GLB1 (SH3 domain containing GRB2 like, endophilin B1)
- LAMTOR4 (late endosomal/lysosomal adaptor, MAPK and MTOR activator 4)
- VPS37B (VPS37B subunit of ESCRT-I)
- RNF128 (ring finger protein 128)
- LMBRD1 (LMBR1 domain containing 1)
- MFSD1 (major facilitator superfamily domain containing 1)
- SNF8 (SNF8 subunit of ESCRT-II)
- MVB12B (multivesicular body subunit 12B)
- MVB12A (multivesicular body subunit 12A)
- VPS37C (VPS37C subunit of ESCRT-I)
- SH3BP4 (SH3 domain binding protein 4)
- VPS28 (VPS28 subunit of ESCRT-I)
- STAM2 (signal transducing adaptor molecule 2)
- RTN4 (reticulon 4)
- UBAP1 (ubiquitin associated protein 1)
- VPS36 (vacuolar protein sorting 36 homolog)
- HGS (hepatocyte growth factor-regulated tyrosine kinase substrate)
- CD81 (CD81 molecule)
- RAB7A (RAB7A, member RAS oncogene family)
- PIK3R4 (phosphoinositide-3-kinase regulatory subunit 4)
- MON2 (MON2 regulator of endosome-to-Golgi trafficking)
- STAM (signal transducing adaptor molecule)
- VPS25 (vacuolar protein sorting 25 homolog)
- RRAGA (Ras related GTP binding A)
- VPS37A (VPS37A subunit of ESCRT-I)
- KPTN (kaptin, actin binding protein)
- TSG101 (tumor susceptibility 101)
- GLMP (glycosylated lysosomal membrane protein)
- VPS37D (VPS37D subunit of ESCRT-I)
- GBP1 (guanylate binding protein 1)
- SZT2 (SZT2 subunit of KICSTOR complex)
- KICS2 (KICSTOR subunit 2)
- LAMTOR5 (late endosomal/lysosomal adaptor, MAPK and MTOR activator 5)
